HYAL1
Homo sapiens, Harmonizome dataset Pathway Commons Protein-Protein Interactions

hyaluronoglucosaminidase 1. This gene encodes a lysosomal hyaluronidase. Hyaluronidases intracellularly degrade hyaluronan, one of the major glycosaminoglycans of the extracellular matrix. Hyaluronan is thought to be involved in cell proliferation, migration and differentiation. This enzyme is active at an acidic pH and is the major hyaluronidase in plasma. Mutations in this gene are associated with mucopolysaccharidosis type IX, or hyaluronidase deficiency. The gene is one of several related genes in a region of chromosome 3p21.3 associated with tumor suppression. Multiple transcript variants encoding different isoforms have been found for this gene. [provided by RefSeq, Jul 2008] (NCBI Entrez Gene Database, 3373)

Link: http://www.ncbi.nlm.nih.gov/gene/3373
Set type: interacting protein
Association: protein-protein associations from low-throughput or high-throughput protein-protein interaction data
Measurement: association by data aggregation

Genes (2):
COL2A1, UBC
